Organism: Mus musculus
Source: miEAA, GO Annotations indirect mature

microRNAs (25):
mmu-miR-466o-3p, mmu-miR-466l-5p, mmu-miR-19b-3p, mmu-miR-3065-5p, mmu-miR-290a-5p, mmu-miR-1192, mmu-miR-339-5p, mmu-miR-495-3p, mmu-miR-292a-5p, mmu-miR-1897-5p, mmu-miR-466d-5p, mmu-miR-669f-3p, mmu-miR-590-3p, mmu-miR-129-5p, mmu-miR-7a-5p, mmu-miR-466m-3p, mmu-miR-301b-3p, mmu-miR-743b-5p, mmu-miR-24-3p, mmu-miR-126a-5p, mmu-miR-186-5p, mmu-miR-466i-5p, mmu-miR-126a-3p, mmu-miR-466k, mmu-miR-155-5p

microRNA set: megakaryocyte differentiation (GO:0030219)
